Organism: Caenorhabditis elegans
Source: Gene Ontology annotations
Aspect: biological process
Evidence codes: IBA biological aspect of ancestor; IDA direct assay; IEA electronic annotation; IMP mutant phenotype; ISS sequence or structural similarity

Genes annotated directly (6):
- Y48C3A.20 (tRNA pseudouridine(55) synthase): involved in, IBA
- ncbp-1 (Nuclear cap-binding protein subunit 1): involved in, IDA PMID:20436454; IEA
- srrt-1 (Serrate RNA effector molecule homolog): involved in, ISS; IBA
- ncbp-2 (Nuclear cap-binding protein subunit 2): involved in, IDA PMID:20436454; IEA
- drsh-1 (Ribonuclease 3): involved in, IMP PMID:15531879; IBA
- pash-1 (DRBM domain-containing protein): involved in, IMP PMID:15531879; IEA; IBA

Complexes and other annotated entities (1):
- Nuclear cap-binding complex: involved in, IDA PMID:20436454

GO term: primary miRNA processing
A process involved in the conversion of a primary microRNA transcript into a pre-microRNA molecule.
Identifier: GO:0031053
Synonyms: pri-miRNA processing; primary microRNA processing; primary miRNA modification
Parent terms: is a miRNA processing
